# protein kinase complex (GO:1902911)

Organism: Homo sapiens
Source: miEAA, GO Annotations indirect mature

microRNAs (263):
hsa-miR-8060, hsa-miR-125b-2-3p, hsa-miR-466, hsa-miR-206, hsa-let-7g-5p, hsa-miR-525-5p, hsa-miR-551b-5p, hsa-miR-885-5p, hsa-miR-4789-5p, hsa-miR-2467-3p, hsa-miR-99a-5p, hsa-let-7b-5p, hsa-miR-34a-5p, hsa-miR-100-5p, hsa-miR-329-3p, hsa-miR-7151-5p, hsa-miR-675-3p, hsa-miR-215-5p, hsa-miR-302c-3p, hsa-miR-224-3p, hsa-miR-659-5p, hsa-miR-5681a, hsa-miR-224-5p, hsa-miR-4727-5p, hsa-miR-3163,
hsa-miR-1303, hsa-miR-6873-3p, hsa-miR-4433b-5p, hsa-miR-548u, hsa-miR-125b-1-3p, hsa-miR-630, hsa-miR-548at-5p, hsa-miR-3180-5p, hsa-miR-3148, hsa-miR-548bb-3p, hsa-miR-223-5p, hsa-miR-7855-5p, hsa-miR-7111-5p, hsa-miR-1253, hsa-miR-15b-3p, hsa-miR-185-5p, hsa-miR-449c-5p, hsa-miR-16-5p, hsa-miR-5572, hsa-miR-6084, hsa-miR-6731-5p, hsa-miR-4665-5p, hsa-miR-450a-2-3p, hsa-let-7a-2-3p, hsa-miR-20a-5p,
hsa-miR-492, hsa-miR-497-5p, hsa-let-7g-3p, hsa-miR-6745, hsa-miR-4423-3p, hsa-miR-6764-3p, hsa-miR-375-3p, hsa-miR-511-3p, hsa-miR-6124, hsa-miR-520e-3p, hsa-miR-4668-5p, hsa-miR-548az-5p, hsa-miR-1224-3p, hsa-miR-208a-5p, hsa-miR-1294, hsa-miR-301a-3p, hsa-miR-6794-3p, hsa-miR-590-3p, hsa-miR-8085, hsa-miR-3617-3p, hsa-miR-548h-3p, hsa-miR-218-5p, hsa-miR-5010-5p, hsa-miR-335-5p, hsa-miR-6774-5p,
hsa-miR-1226-3p, hsa-miR-182-5p, hsa-miR-6803-5p, hsa-miR-92a-3p, hsa-miR-503-5p, hsa-miR-139-5p, hsa-miR-1910-3p, hsa-miR-141-3p, hsa-miR-138-5p, hsa-miR-885-3p, hsa-miR-7157-5p, hsa-miR-1827, hsa-miR-4789-3p, hsa-miR-26b-5p, hsa-miR-150-3p, hsa-miR-125b-5p, hsa-miR-3927-3p, hsa-miR-320a-3p, hsa-miR-4655-5p, hsa-miR-133b, hsa-miR-548as-3p, hsa-miR-597-5p, hsa-miR-4723-5p, hsa-miR-4775, hsa-miR-152-3p,
hsa-miR-544a, hsa-miR-4539, hsa-miR-372-3p, hsa-miR-3613-3p, hsa-miR-196a-5p, hsa-let-7i-5p, hsa-miR-7161-3p, hsa-miR-4299, hsa-miR-6751-5p, hsa-miR-520b-3p, hsa-miR-6867-5p, hsa-miR-7109-5p, hsa-miR-6893-5p, hsa-miR-3191-5p, hsa-miR-6740-5p, hsa-miR-30a-5p, hsa-miR-96-5p, hsa-miR-302d-3p, hsa-miR-6870-5p, hsa-miR-4525, hsa-miR-342-3p, hsa-miR-448, hsa-miR-548n, hsa-miR-6727-5p, hsa-miR-425-5p,
hsa-miR-3125, hsa-miR-603, hsa-let-7e-5p, hsa-miR-625-5p, hsa-miR-588, hsa-let-7d-5p, hsa-miR-99b-5p, hsa-miR-4755-3p, hsa-miR-629-3p, hsa-miR-522-3p, hsa-miR-192-5p, hsa-miR-302e, hsa-miR-362-3p, hsa-miR-3916, hsa-miR-302a-3p, hsa-miR-1277-5p, hsa-miR-7110-3p, hsa-miR-6824-3p, hsa-miR-208b-5p, hsa-miR-7161-5p, hsa-miR-548t-5p, hsa-miR-5001-3p, hsa-miR-3935, hsa-miR-363-5p, hsa-miR-548d-3p,
hsa-miR-4753-3p, hsa-miR-4260, hsa-miR-539-5p, hsa-miR-4535, hsa-miR-520d-3p, hsa-miR-3941, hsa-miR-1468-3p, hsa-miR-143-3p, hsa-miR-548ah-5p, hsa-miR-130b-5p, hsa-miR-502-5p, hsa-miR-302d-5p, hsa-miR-494-3p, hsa-miR-4511, hsa-miR-145-5p, hsa-miR-570-3p, hsa-miR-133a-3p, hsa-miR-8071, hsa-miR-4508, hsa-miR-4500, hsa-miR-340-5p, hsa-miR-34a-3p, hsa-miR-5090, hsa-miR-6817-3p, hsa-miR-6775-5p,
hsa-miR-518c-5p, hsa-miR-484, hsa-miR-5011-5p, hsa-miR-5191, hsa-miR-4433a-5p, hsa-miR-4701-5p, hsa-miR-373-3p, hsa-miR-3919, hsa-miR-1275, hsa-miR-4517, hsa-miR-486-5p, hsa-miR-520a-5p, hsa-miR-5586-3p, hsa-miR-3609, hsa-miR-642b-3p, hsa-miR-183-5p, hsa-miR-33a-3p, hsa-miR-548ac, hsa-miR-190a-3p, hsa-miR-4641, hsa-miR-4456, hsa-miR-302b-3p, hsa-miR-577, hsa-miR-548z, hsa-miR-214-5p,
hsa-miR-1271-5p, hsa-miR-302b-5p, hsa-miR-6884-3p, hsa-miR-583, hsa-miR-3646, hsa-miR-181b-5p, hsa-miR-6808-5p, hsa-miR-592, hsa-miR-520c-3p, hsa-miR-3124-3p, hsa-miR-140-5p, hsa-miR-769-3p, hsa-miR-122-5p, hsa-miR-34b-5p, hsa-miR-5698, hsa-miR-520a-3p, hsa-miR-4710, hsa-miR-98-5p, hsa-miR-378a-3p, hsa-miR-7-5p, hsa-miR-6770-5p, hsa-miR-19a-3p, hsa-miR-223-3p, hsa-miR-10b-3p, hsa-miR-5003-5p,
hsa-miR-6859-5p, hsa-miR-194-5p, hsa-miR-4643, hsa-let-7a-5p, hsa-miR-376c-3p, hsa-miR-7978, hsa-miR-7-1-3p, hsa-miR-203a-3p, hsa-miR-4458, hsa-miR-2682-5p, hsa-miR-376a-3p, hsa-miR-548c-3p, hsa-miR-635, hsa-miR-3200-5p, hsa-miR-202-3p, hsa-let-7c-5p, hsa-miR-642a-3p, hsa-miR-488-5p, hsa-miR-940, hsa-miR-8485, hsa-miR-6804-5p, hsa-miR-6831-5p, hsa-miR-3662, hsa-miR-6738-3p, hsa-miR-383-5p,
hsa-let-7f-5p, hsa-miR-6762-3p, hsa-miR-548q, hsa-miR-4800-5p, hsa-miR-377-3p, hsa-miR-4639-3p, hsa-miR-217-5p, hsa-miR-4670-3p, hsa-miR-6861-3p, hsa-miR-21-5p, hsa-miR-6511a-5p, hsa-miR-4310, hsa-miR-3175
